protein import into peroxisome matrix
Dictyostelium discoideum, Gene Ontology annotations

The import of proteins into the peroxisomal matrix. A peroxisome targeting signal (PTS) binds to a soluble receptor protein in the cytosol, and the resulting complex then binds to a receptor protein in the peroxisome membrane and is imported. The cargo protein is then released into the peroxisome matrix.

Identifier: GO:0016558
Synonyms: peroxisome matrix protein import; protein transport to peroxisome matrix
Parent terms: is a peroxisomal membrane transport; is a protein transmembrane import into intracellular organelle; is a protein localization to peroxisome; is a establishment of protein localization to peroxisome
Child terms with annotated genes: protein import into peroxisome matrix, docking (3); protein import into peroxisome matrix, translocation (1)
Aspect: biological process
Evidence codes: IBA biological aspect of ancestor; IEA electronic annotation; ISS sequence or structural similarity

Genes annotated directly (7):
- pex1 (peroxin 1): involved in, IBA
- pex10 (RING zinc finger-containing protein): involved in, IEA; IBA
- pex12 (RING zinc finger-containing protein): acts upstream of or within, ISS | involved in, IEA
- pex2 (RING zinc finger-containing protein): involved in, IEA
- pex4 (peroxin 4): acts upstream of or within, ISS
- pex6 (AAA ATPase domain-containing protein): involved in, IBA
- pex7 (WD40 repeat-containing protein): involved in, IEA; IBA

Further genes annotated to more specific terms (3):
pex13, pex14, pex5
